# EBF3 (EBF transcription factor 3)

Organism: Homo sapiens
Source: ChEA3 tissue library, other lower GI
Content: genes co-expressed with the factor in samples of this tissue

Co-expressed genes (299):
KIF5C, CAV3, PKIA, DCX, SEMA3D, PAX7, SLN, PRR32, KLHL41, PLP1, PEG10, CHRND, MYF5, MYH8, ARHGAP36, VGLL2, NRK, MYH3, MYL1, TNNT3, ELAVL4, KLHL4, ACTN2, PHOX2B, COL6A6,
HS3ST5, CHRNA3, TMEM178B, RIMS3, MAP2, NOL4, ELAVL3, DCLK1, STMN2, TRIM71, GRIK3, MEOX2, ARPP21, MYL4, NEB, KIAA0408, MYT1, TAGLN3, LRRC55, ANK2, RET, CACNG1, MYMK, RTN1, SLC5A7,
RPS23P8, CAMK4, KCNQ5, ACTA1, GAB1, HMGB1P28, OGN, GAP43, MYOM1, TUBB2B, MYL11, ACTC1, KIF1A, SNAP25, STOX2, SORCS3, SOX10, EML5, RP3-422G23.4, EDIL3, MEST, TMOD2, SH3GL3, LRRC17, PGAP1,
CNTNAP5, GRK3, ANKRD50, TRDN, NXPH2, GPC3, FAM163A, NCAM2, TENM1, TNNI2, ZNF804A, POSTN, CASQ2, EEF1A2, DSCAM, MTSS1, HOXA2, RIMS4, IGF2BP1, MYBPH, ASTN1, PDE3B, AQP12B, CNTN6, ASCL1,
STAB2, ST6GALNAC3, LIFR, SPOCK3, INA, KCNT2, RAD21, CACNA1E, GFRA1, RP3-407E4.2, TIMD4, GPC6, PLAG1, DBX1, CHRNG, STMN4, PEG3, ZNF711, GAS2L3, RP3-407E4.3, CELF4, TSPAN6, PIEZO2, NCAM1, MBOAT2,
HS6ST2, RALGPS2, ADGRL3, MAB21L1, NRXN1, EEIG2, CDK6, THRB, SHISA7, HMGA2, ITM2A, NPM1, ZNF521, SAMTOR, MPZ, RMND5A, KITLG, NEXMIF, CPNE8, CNTNAP3B, AC090498.1, NGB, TSPAN2, CCDC88A, GUCY1A1,
AKAP7, MYO1B, MAPRE2, CLASP2, SGCD, PDE5A, PRKACB, NOVA1, RBMS3, SOX11, LRRN3, ELOVL2, ZEB2, LSM11, ADD3, PTGER3, MUC12, NUDT4, SNTB1, GPRASP2, MYBPC1, KLHL15, TMEFF2, SLITRK2, ANKMY2,
MYOZ2, ATP1A3, ZFHX4, PBX3, ALK, CNTNAP2, NAB1, NOS1, ASPM, IPO5, CADM2, GAS2, SKP2, SNAP91, TMPO, PDE1A, N4BP2, ANKDD1B, EBF2, TNNI1, PPY, MSH2, PTGDR, DRP2, RP11-466H18.1,
CAND1, RAP2A, GUCY1B1, CDON, CASD1, RYR2, DUSP29, SLITRK6, PLOD2, HJV, HMGCLL1, HHIP, ACVR2B, PLPPR1, SEPTIN7, HFM1, ZNF334, CTNNA3, IGSF1, KLHL23, SEMA3C, IL17RD, ENC1, PRSS35, EIF3E,
NADK2, HAVCR1, RAB3C, INTS6L, FOXP2, MPDZ, RBPJ, TMEM38B, KCNH8, MEF2C, PDE1C, FUBP1, RALYL, ZNF300, MYF6, ARID3A, RP11-21G15.1, CPLX2, EML4, TOPBP1, ERHP1, GLCE, PTPRD, IGDCC4, WDHD1,
MARCKS, SATB2, PPP1R3B, LBR, TRIM24, TUBA1A, GPAM, ANLN, EEF1A1P5, LRRC30, PHOX2A, PLXDC2, DTL, ROBO2, ZIK1, ARL5B, RP3-403A15.5, PRPH, CCNG2, ZNF229, CA3, KCNQ2, CHRNA1, DPYSL3, EPM2AIP1,
NELL1, RELN, NXPE1, ZFP1, SCGN, SLITRK1, VEZF1, PLAGL1, SCN7A, ADGRL2, MIB1, PLPPR5, LGSN, ACTL6B, RCBTB2, PLK4, AFAP1L1, LRRC14B, DLG2, CELF2, BMP2K, CDH19, RAB9B, MACIR
